TG(20:3(5Z,8Z,11Z)/22:1(13Z)/20:3n6)
Homo sapiens, Harmonizome dataset HMDB Metabolites of Enzymes

Link: http://www.hmdb.ca/metabolites/HMDB51109
Set type: metabolite
Association: protein-metabolite associations by manual literature curation
Measurement: association by literature curation

Genes (34):
DGAT1, P4HB, CD36, MGLL, LIPC, LIPG, PNLIPRP1, APOB, SLC27A1, CEL, PNPLA4, PNLIPRP2, MOGAT3, APOC3, PNLIP, APOE, APOA1, APOA4, CETP, LIPF, CES1, CPT1A, MTTP, DGAT2, LIPA,
CPT2, PLB1, PNPLA3, MOGAT1, LPL, CPT1B, APOA5, MOGAT2, LIPE
